Organism: Homo sapiens
Source: Harmonizome dataset GO Biological Process Annotations 2025
Set type: biological process
Association: gene-biological process associations from curated gene annotations
Measurement: association by literature curation

Genes (35):
- ARHGEF5 (Rho guanine nucleotide exchange factor 5)
- MAP4K2 (mitogen-activated protein kinase kinase kinase kinase 2)
- MAP3K13 (mitogen-activated protein kinase kinase kinase 13)
- DVL2 (dishevelled segment polarity protein 2)
- MAP3K4 (mitogen-activated protein kinase kinase kinase 4)
- TRAF6 (TNF receptor associated factor 6)
- MAP3K11 (mitogen-activated protein kinase kinase kinase 11)
- TAOK3 (TAO kinase 3)
- TLR6 (toll like receptor 6)
- PTPN1 (protein tyrosine phosphatase non-receptor type 1)
- DUSP19 (dual specificity phosphatase 19)
- WNT5A (Wnt family member 5A)
- MAPK8IP1 (mitogen-activated protein kinase 8 interacting protein 1)
- CCL19 (C-C motif chemokine ligand 19)
- TNFRSF11A (TNF receptor superfamily member 11a)
- PKN1 (protein kinase N1)
- PTPN22 (protein tyrosine phosphatase non-receptor type 22)
- ZNF675 (zinc finger protein 675)
- NPPA (natriuretic peptide A)
- SERPINB3 (serpin family B member 3)
- DAB2IP (DAB2 interacting protein)
- MAP3K5 (mitogen-activated protein kinase kinase kinase 5)
- ERN1 (endoplasmic reticulum to nucleus signaling 1)
- MAP3K12 (mitogen-activated protein kinase kinase kinase 12)
- HIPK3 (homeodomain interacting protein kinase 3)
- MAP3K10 (mitogen-activated protein kinase kinase kinase 10)
- AIDA (axin interactor, dorsalization associated)
- MAP3K7 (mitogen-activated protein kinase kinase kinase 7)
- MAP2K7 (mitogen-activated protein kinase kinase 7)
- GSTP1 (glutathione S-transferase pi 1)
- DNAJA1 (DnaJ heat shock protein family (Hsp40) member A1)
- PDCD4 (programmed cell death 4)
- TNF (tumor necrosis factor)
- TANK (TRAF family member associated NFKB activator)
- SASH1 (SAM and SH3 domain containing 1)

Gene set: regulation of JUN kinase activity
Any process that modulates the frequency, rate or extent of JUN kinase activity. (Gene Ontology, GO_0043506)
Link: http://amigo.geneontology.org/amigo/term/GO:0043506
